Organism: Homo sapiens
Source: Harmonizome dataset HMDB Metabolites of Enzymes
Set type: metabolite
Association: protein-metabolite associations by manual literature curation
Measurement: association by literature curation

Genes (34):
P4HB, CD36, CPT2, MGLL, APOA4, CES1, LIPG, LIPE, PNPLA3, APOA1, APOC3, PLB1, PNLIP, DGAT1, CPT1B, CEL, LIPC, LIPA, MOGAT2, LIPF, APOA5, CPT1A, PNLIPRP1, APOB, MOGAT1,
MOGAT3, CETP, PNLIPRP2, DGAT2, APOE, LPL, MTTP, PNPLA4, SLC27A1

Gene set: TG(14:0/18:3(6Z,9Z,12Z)/18:3(6Z,9Z,12Z))
Link: http://www.hmdb.ca/metabolites/HMDB42557
